OMIM Gene-Disease Associations
Organism: Homo sapiens
Source: Harmonizome
Disease- or phenotype-causing gene mutations for heritable human diseases or phenotypes curated from biomedical publications

## {stature qtl 24}
Genes: STQTL24

## silver spastic paraplegia syndrome
Genes: BSCL2

## diabetes, permanent neonatal
Genes: KCNJ11

## pityriasis rubra pilaris
OMIM mapping confirmed by DO. [SN]. (Human Disease Ontology, DOID_9212)
Genes: CARD14

## ?mirror movements 3
Genes: DNAL4

## lipoma
A benign, usually painless, well-circumscribed lipomatous tumor composed of adipose tissue. (Experimental Factor Ontology, EFO_0000759)
Genes: LPP

## retinitis pigmentosa 45
Genes: CNGB1

## exudative vitreoretinopathy 3
Genes: EVR3

## porokeratosis 7
Genes: MVD

## [glyoxalase ii deficiency]
Genes: HAGH

## dystonia-7, torsion
Genes: DYT7

## rhabdomyosarcoma, embryonal, 2
Genes: DICER1

## alopecia, androgenetic, 2
Genes: AGA2

## mirror movements 1
Genes: DCC

## diaphragmatic hernia 3
Genes: ZFPM2

## ataxia-telangiectasia
OMIM mapping confirmed by DO. [SN]. (Human Disease Ontology, DOID_12704)
Genes: ATM

## doyne honeycomb degeneration of retina
Genes: EFEMP1

## glomerulocystic kidney disease with hyperuricemia and isosthenuria
Genes: UMOD

## corticosteroid-binding globulin deficiency
Genes: SERPINA6

## trichothiodystrophy
OMIM mapping confirmed by DO. [SN]. (Human Disease Ontology, DOID_2960)
Genes: ERCC2, ERCC3

## prion disease with protracted course
Genes: PRNP

## goiter, multinodular, 3
Genes: MNG3

## multicentric osteolysis, nodulosis, and arthropathy
Genes: MMP2

## retinitis pigmentosa 62
Genes: MAK

## acromelic frontonasal dysostosis
Genes: ZSWIM6

## spastic paraplegia 45
Genes: NT5C2

## temtamy syndrome
Temtamy syndrome is a very rare congenital genetic neurological disorder characterized by agenesis/hypoplasia of corpus callosum with developmental abnormalities, ocular disorders, and variable craniofacial and skeletal abnormalities. (Orphanet Rare Disease Ontology, Orphanet_1777)
Genes: C12orf57

## pseudohermaphroditism, male, with gynecomastia
Genes: HSD17B3

## glutamate formiminotransferase deficiency
Genes: FTCD

## methylmalonyl-coa epimerase deficiency
Genes: MCEE

